Organism: Homo sapiens
Source: Enrichr library ChEA 2022
Set type: target genes near binding peaks of a transcription factor in ChIP experiments
Resource: https://maayanlab.cloud/chea3/

Genes (211):
E2F6, IL21R, CHST15, NKIRAS1, EXOC8, ZNF526, NR1D2, RNF111, GIMAP2, POP1, EGR3, TYSND1, BYSL, DDX10, NINJ1, SERPINE1, ZMYND11, ZFP36, PER2, CYTIP, RNF144A, PUS1, ZNF823, BIRC3, ZBTB9,
KIF3A, TAF1A, BMP4, TMEM158, CX3CR1, ZNF200, PUS3, MEPCE, ZNF256, ZZZ3, CPA4, DGCR8, IPO4, ZNF547, ZNF324, SLC29A1, ZNF416, NOP14, SRFBP1, ESF1, ZNF566, ZNF607, ZNF682, RPS27L, PHLDA3,
KCNK5, ZSWIM3, CD27, CYP27B1, CSRNP2, ZNF12, DUSP2, AJAP1, PAFAH2, NKX2-5, AEN, PPP1R15A, LYSMD3, PIGW, NR3C1, ALKBH2, IRX5, RUNX3, THNSL1, AVEN, ZNF275, SHQ1, NLE1, NAB1, ZFYVE21,
EARS2, TRMT2B, ZNF304, KLHL21, MARS2, ZNF571, DTX1, ARHGEF3, SEMA7A, ZNF670, TMTC3, SESN1, DNAJC25, POLG2, MLYCD, SALL3, DIP2C, SENP8, TNRC6B, TIGD1, BRIP1, CD300A, BCL6, TASP1, MAFB,
FAM120AOS, IRS2, RRP15, ZBTB6, ADAT2, GIMAP5, P2RX5, FKRP, CHI3L2, TLE3, CAPSL, IL7R, FUT4, ZNF721, NLGN4X, YOD1, ABCA1, DET1, EN1, PLAGL2, SIRT1, PMEPA1, DUSP5, GFOD1, HES1,
HES4, TBCC, LRIG3, NUDT15, PUS7L, EPB41L5, GIMAP6, METTL1, MYC, TNFRSF10B, LRP8, ZSCAN4, MLKL, GATC, IGF1R, ZNF14, PARS2, POLR3D, ZNF45, ALG2, LAX1, ZNF436, HES5, ZNF202, IFRD2,
ZNF623, SCN7A, FEM1C, ZNF260, PCBP3, MAN1A1, PCDH19, FAS, LARS2, KTI12, DENND2D, CYFIP1, ZNF354B, KBTBD6, PPRC1, SPRYD4, POMT1, ZNF383, GRWD1, NUBP1, GIMAP7, CD244, CR2, PEX12, FGR,
DDB2, MRTO4, POLR1A, GIMAP1, PFKFB2, TMEM181, FRAT2, ARL13B, JUN, RFESD, POLR1C, GRK5, TUBB2A, RRS1, SH2B2, ZNF570, UTP14A, PCGF5, DDX31, ZNF239, APCDD1, TNF, GRPEL1, TRIM39, CRK,
ZNF426, BCHE, PRKCA, PDE10A, CHRNA3, ALDH3B2, FAM177A1, ZNF703, ZNF569, WDR47, ZNF263

Gene set: NOTCH1 21737748 ChIP-Seq TLL Human
Study: PMID:21737748
